Gene list: regulation of mesenchymal cell proliferation
Species: Homo sapiens
Database: Harmonizome dataset GO Biological Process Annotations 2023
Description: Any process that modulates the frequency, rate or extent of mesenchymal cell proliferation. A mesenchymal cell is a cell that normally gives rise to other cells that are organized as three-dimensional masses, rather than sheets. (Gene Ontology, GO_0010464)
Link: http://amigo.geneontology.org/amigo/term/GO_0010464
Set type: biological process
Association: gene-biological process associations from curated gene annotations
Measurement: association by literature curation

Genes (12):
CHRD CTNNBIP1 FGFR2 LRP5 MYC PDGFA PHF14 SOX9 STAT1 TBX1 TGFBR2 WNT5A
